Organism: Mus musculus
Source: Gene Ontology annotations
Aspect: biological process
Evidence codes: ISO sequence orthology

Genes annotated directly (1):
- Syt6 (synaptotagmin VI): involved in, ISO

GO term: postsynaptic dense core vesicle exocytosis
The secretion of molecules (e.g. neuropeptides, insulin-related peptides or neuromodulators such as serotonin and dopamine) contained within a postsynaptic dense core vesicle by fusion of the granule with the plasma membrane of the postsynapse in response to increased cytosolic calcium levels.
Identifier: GO:0150038
Parent terms: is a vesicle-mediated transport in synapse; is a neuronal dense core vesicle exocytosis
